microRNA set: actin filament (GO:0005884)
Species: Rattus norvegicus
Database: miEAA, GO Annotations indirect mature

microRNAs (7):
rno-miR-124-3p, rno-miR-187-3p, rno-miR-21-5p, rno-miR-293-5p, rno-miR-29c-3p, rno-miR-338-3p, rno-miR-378a-5p
